# ACVR2A (activin A receptor type 2A)

Organism: Homo sapiens
Source: KEA3, The Kinase Library library
Content: substrates predicted from peptide-array kinase motifs

Predicted substrates (698):
SAP30BP, EIF4G3, PAK2, SMARCA4, PPP4R3B, PKP3, STIMATE, RREB1, SAMD14, TVP23B, SUCLG2, CDC37, WDHD1, DDX21, SEC62, ANK2, EZR, ORC1, OSTF1, CHGB, VAMP8, SBF2, CREBBP, CLN3, F5,
FAM177A1, NOP56, FXR2, PNISR, MCCC1, GCOM1, USP10, ARFGEF2, BSN, KAT6A, CCAR1, PTGES3, SSH1, MYRIP, CTNNA3, RIF1, DNTTIP2, SNIP1, FYB1, TCOF1, ARHGDIA, CDYL, ADCY9, TYSND1, UNC93B1,
RNF7, DNAJC21, ERICH4, SLC7A6OS, XRCC4, MICALL2, CDC45, SLC4A2, KDM2A, PRDM16, NEMF, CPD, ERICH1, PRPF38A, TBC1D2B, PDCD4, KCNMB4, SHTN1, BCLAF1, MRTO4, SVIL, MFAP1, PPP4R3A, HAUS7, PACSIN3,
USP39, ARID4B, EIF3C, CEP97, CTNNA2, PRDM4, SZT2, CHD4, UBTF, U2SURP, EIF5, LTV1, EIPR1, CEP164, XPC, A2M, PELP1, PDS5B, TRMT1, ERCC5, ASAP2, KDM4C, PCNP, RANBP3, SCRIB,
UBR5, SOX13, NPM3, PAGR1, SPECC1L, EIF2B5, SNRNP70, EIF1AD, MXRA7, PRKAA1, TGS1, DMTF1, RABGAP1L, RPLP2, PJA1, NOL10, TSR3, PAM, RPS6KB2, NOLC1, HSP90B1, CDC34, KMT2B, TP53I13, TPMT,
SOX10, SNX16, MSL3, CIBAR1, HMGA1, LARP7, XRN1, PDE4D, GTF3C1, PLCL1, FAM13A, TTF1, NUCLEOLIN, DIDO1, NACA2, TNRC18, NBAS, SSX2, ZNF777, PURB, EP400, RNF139, RNF213, TAOK3, MPHOSPH10,
ACSL4, ZEB2, SERPINC1, MGA, SMARCA2, ASXL2, ZNF511, TFIP11, CPSF3, MSH6, NRCAM, TMPO, CDKN3, IGFBP2, BPTF, CCDC97, NRDC, CSE1L, CTNNA1, MDM2, TMX4, POLR2E, SOX7, FBXW9, TOP2A,
MAGED4B, IRAG1, SP100, ESF1, SHB, EIF3B, SERGEF, ECD, NFATC4, GTF2I, PLEKHF2, FIP1L1, PSMA3, SPON1, GTPBP4, GRAMD4, PDIA6, CTNND1, FERMT2, STK26, CLNS1A, TRPC3, SMTNL2, FAM234B, DOP1B,
BORCS8-MEF2B, SERPINA10, EPHB2, GIT2, POGZ, WRNIP1, STRN4, SLC38A1, PBK, SUDS3, DEK, IPO8, RCOR1, ABCC4, KIAA1328, RAD9A, SET, MPHOSPH8, PHRF1, HMOX2, NFKBIA, MCM2, RELA, PPP1R1B, ISY1,
VAT1L, OCLN, PAXBP1, CETN2, ANKHD1, NEK3, CEP120, KDM2B, KIF23, PLEKHG1, AVEN, ENAH, CLASP2, NAP1L1, YLPM1, USP42, PRR12, PABPC1L2A, ASAP1, CRNKL1, MIER2, CIC, HDAC2, SMARCAD1, DYNC2I1,
THRAP3, CACYBP, DPY19L3, IP6K2, CAVIN3, ZNF106, RUBCN, CBL, MYOM2, QSOX2, MTRES1, SLC9A7, SNAPC5, RABGAP1, XRCC1, DIS3L2, CLASP1, ZBTB3, JMJD1C, CKMT2, VPS13B, NEBL, SF3A1, TANK, DCAF5,
ANP32A, WASF2, ZNF276, SEC63, FLCN, POLR2M, DENND2B, HSP90AA1, PRPF40A, BRF1, KDM1A, GTF3C3, PHF14, MLPH, SETD1B, EIF3CL, BTK, AARS1, KRI1, NASP, NUPR1, ATG9A, UTP18, KIDINS220, RIC8A,
USP1, MDC1, SENP6, LIG1, SFN, PHIP, ANAPC5, RILP, WAPL, BRMS1, NRBP2, RPL22L1, WASHC2C, TSR1, GNL2, DDX47, TACC1, STAG1, SNN, SKA3, MYBBP1A, TVP23C, ANKLE2, QSER1, CASC3,
AHNAK2, MYH2, EHD2, CAST, SCAF8, CAV1, LAT2, ZCRB1, SRCAP, TRIM36, TRIP4, CHD9, NOL8, MNMIP1, INTS1, GTF3C4, UVSSA, ORC6, PSEN1, SSRP1, PRCC, SPIRE1, BEGAIN, CIAPIN1, DPF3,
CERS2, STK39, PRPF40B, RPLP0, CCNH, SAFB2, USP9X, SPAG1, RPLP1, RERE, BOP1, SPTBN1, NCBP3, SSX2B, DMTN, BRIP1, TRMT112, PSEN2, PHLDB2, MAP1A, TCF25, TMEM94, TUBB3, ZMYM2, NAP1L4,
ITPRID2, SPDYE3, KIAA1143, ILF3, SPEN, ENTR1, GTF2F1, ABT1, NEB, WASHC2A, PES1, RBM25, SEL1L, ANTXR1, CADPS2, BZW2, ZFC3H1, VRK3, ZNF652, CARMIL1, MYH7, CDC37L1, TADA3, IKBKB, RAPH1,
ANAPC2, HP1BP3, FTSJ3, ZNF704, EVA1B, CAMSAP3, MAST2, SLC38A12, SUPT6H, INO80, GAK, MLXIP, BNC2, EIF4G2, TOP2B, RHOT2, BAZ1B, MAP1B, ADNP, SSX3, LIN37, MCM3, AKAP8, DHX16, PCM1,
FKBP8, PTK2, TPR, OTUD4, SARNP, MAP3K4, PRP4K, USO1, G3BP2, RBPJ, MIER3, RSF1, CPLX1, POLR3GL, MIER1, PGRMC2, CEBPZ, VPS13A, CIRSR, TRIM33, XPO4, GCFC2, INPPL1, SSX1, LEO1,
RRP1B, DCTN1, COBL, ZRANB2, RBM10, PPFIBP1, NACA, LSG1, VCP, VTN, PRMT6, FBP2, ZZZ3, PPFIA1, GTF2A1, ATRX, GTPBP1, RIOK3, KIF26A, GOLGB1, HS1BP3, NOP2, CHD8, YIPF2, GPALPP1,
ZCCHC2, GPAM, CAVIN4, EIF2S2, ERBIN, STK3, GPATCH2, HRC, NUCKS1, TRAF7, MON1A, PRPF3, HSP90AB1, CHRM2, MIS18BP1, SAFB, CDC42BPA, MAGED4, SMARCC1, WBP11, APP, IL16, TTN, ATG2A, HDAC1,
ERBB2, PCLO, MYH4, BMS1, ETS2, FAM174B, DKC1, ACACA, NCAPD2, ERCC6, ADRM1, CPSF2, AQR, ASMTL, GIGYF2, LOC102724159, STMN1, CLSPN, HDLBP, PCYT1A, CHM, UBAP2L, JRKL, MAK16, ERCC6L,
ZBTB2, TMX1, CC2D1A, ARHGAP9, CEP170, RETREG2, OPHN1, EIF4G1, ARFIP2, SEPTIN9, FBXO46, PTGES3L, G3BP1, MYH10, CNNM3, SH3PXD2A, PTPN12, ENOX2, NAA10, GGNBP2, PSMD2, ELF2, NIPBL, KLHDC4, MYLK,
MATR3, MYH8, PLEKHF1, USP47, DNAJC2, HMGA2, MEF2B, TRIP12, TJP1, SPAG9, MDN1, DNAJB2, PRH1, ALKBH5, BIVM-ERCC5, ACIN1, SETD1A, MCM10, FAM174C, ZEB1, RAPGEF1, DCLRE1A, ZDBF2, SRSF11, HTATSF1,
HNF1B, PABPC1L2B, HTT, FANCM, BOD1L1, MYH1, USP14, FTSJ1, SERPINB5, PATJ, TNPO1, NPHP1, RIOK1, LARP1, MCRS1, HDAC6, SLC6A15, RFX3, ARID4A, PDCL, SSX7, UBR4, RPS18, SECISBP2L, MRE11,
ZNF511-PRAP1, EPB41L1, ZMYM4, SYNE2, NUDCD1, ERBB3, ADIPOR1, RANBP2, NOM1, VLDLR, PLCE1, VAMP4, INF2, TUBB1, GPATCH11, HIRIP3, ZNF697, AATF, CLGN, WASHC3, CTDP1, TMEM51, SENP2, CHD7, PRH2,
RPRD2, NES, SLF2, PIEZO2, BIRC6, ANK1, TAX1BP1, ATN1, SLC9A5, FAM161A, SNX19, FTO, PAPOLA, BZW1, FBLN2, CREB1, ILF2, CRYBG1, PWP2, ERCC6L2, SF3B2, SIRT1, CERS4, INCENP, STX16,
WWC2, CUEDC1, FANCD2, POP5, KTN1, HNF1A, LMBRD1, PDAP1, BCCIP, MYBL2, MYH6, RETREG3, NOA1, MAPKBP1, TP53BP1, EXO1, SURF6, DMXL1, NKX2-2, USP34, STK4, DDX41, PPP1R12A, MYH3, MARCHF7,
SYNE1, PLCH1, EEF1B2, SCG2, KIF1B, FAM169A, PJA2, NEK1, EIF5B, STIMATE-MUSTN1, IFT38, NFRKB, ARHGEF26, HSPA4L, SERBP1, GIT1, FRA10AC1, MYBPC1, ANKS3, ATXN2, COIL, ITGA2, TJP2
